# dilated cardiomyopathy 1L

Organism: Mus musculus
Source: Alliance of Genome Resources disease annotations
Evidence codes: IEA electronic annotation; TAS traceable author statement

A dilated cardiomyopathy that has material basis in mutations in the SGCD gene on chromosome 5q33.2-q33.3.

Associated genes (3):
- Sgcd (sarcoglycan, delta (dystrophin-associated glycoprotein)): implicated, TAS (Sgcd<tm1Kcam>) PMID:10481911; TAS (Sgcd<tm1Mcn>) PMID:10862711; TAS (Sgcd<tm1Mcn>) PMID:23695275; 1 more | implicated via orthology, IEA based on SGCD (Hsa), Scgδ (Dme)
- Sgcz (sarcoglycan zeta): implicated via orthology, IEA based on Scgδ (Dme)
- Sgcg (sarcoglycan, gamma (dystrophin-associated glycoprotein)): implicated via orthology, IEA based on Scgδ (Dme)

Identifier: DOID:0110436
Synonyms: CMD1L
Parent terms: is a monogenic disease; is a dilated cardiomyopathy
